Organism: Homo sapiens
Source: Harmonizome dataset GO Biological Process Annotations 2025
Set type: biological process
Association: gene-biological process associations from curated gene annotations
Measurement: association by literature curation

Genes (31):
- SLC37A4 (solute carrier family 37 member 4)
- CRY1 (cryptochrome circadian regulator 1)
- PCNX4 (pecanex 4)
- PGAM4 (phosphoglycerate mutase family member 4)
- PGAM2 (phosphoglycerate mutase 2)
- TPI1 (triosephosphate isomerase 1)
- RBP4 (retinol binding protein 4)
- G6PC3 (glucose-6-phosphatase catalytic subunit 3)
- AKR1B1 (aldo-keto reductase family 1 member B)
- PGM1 (phosphoglucomutase 1)
- SLC25A10 (solute carrier family 25 member 10)
- ENO2 (enolase 2)
- PPARGC1A (PPARG coactivator 1 alpha)
- CHST15 (carbohydrate sulfotransferase 15)
- SLC39A14 (solute carrier family 39 member 14)
- PCK1 (phosphoenolpyruvate carboxykinase 1)
- ENO3 (enolase 3)
- CRTC2 (CREB regulated transcription coactivator 2)
- PGK1 (phosphoglycerate kinase 1)
- GNPDA1 (glucosamine-6-phosphate deaminase 1)
- G6PC2 (glucose-6-phosphatase catalytic subunit 2)
- ATF4 (activating transcription factor 4)
- PER2 (period circadian regulator 2)
- PCK2 (phosphoenolpyruvate carboxykinase 2, mitochondrial)
- PGK2 (phosphoglycerate kinase 2)
- PROC (protein C, inactivator of coagulation factors Va and VIIIa)
- PFKFB1 (6-phosphofructo-2-kinase/fructose-2,6-biphosphatase 1)
- ENO1 (enolase 1)
- SORD (sorbitol dehydrogenase)
- FBP1 (fructose-bisphosphatase 1)
- G6PC1 (glucose-6-phosphatase catalytic subunit 1)

Gene list: hexose biosynthetic process
The chemical reactions and pathways resulting in the formation of hexose, any monosaccharide with a chain of six carbon atoms in the molecule. (Gene Ontology, GO_0019319)
Link: http://amigo.geneontology.org/amigo/term/GO:0019319
